situs ambiguus
Mus musculus, Mouse Genome Informatics, Mammalian Phenotype annotations of single-gene genotypes

an abnormality in which the thoracic and abdominal organs are positioned in such a way with respect to each other and the left-right axis as to be not clearly lateralised and thus have neither the usual, or normal (situs solitus), nor the mirror-imaged (situs inversus) arrangements

Identifier: MP:0002767
Parent terms: is a heterotaxia

Genes whose perturbation gives this phenotype (13):
- Nodal (nodal growth differentiation factor): Nodal<tm1.2Rob>/Nodal<tm3Rob> PMID:12231623
- Gas2l2 (growth arrest-specific 2 like 2): Gas2l2<tm1a(KOMP)Wtsi>/Gas2l2<tm1a(KOMP)Wtsi> PMID:30665704
- Dnaaf4 (dynein axonemal assembly factor 4): Dnaaf4<tm1.2Jjlo>/Dnaaf4<tm1.2Jjlo> PMID:23872636
- Zic3 (zinc finger protein of the cerebellum 3): Zic3<Bn>/Zic3<+> PMID:10942421; Zic3<Bn>/Zic3<Bn> PMID:10942421
- Cfap53 (cilia and flagella associated protein 53): Cfap53<em1(IMPC)Wtsi>/Cfap53<em1(IMPC)Wtsi>
- Ciroz (ciliated left-right organizer protein containing ZP-N domains): Ciroz<b2b1167Clo>/Ciroz<b2b1167Clo> PMID:39753129; Ciroz<tm1b(EUCOMM)Hmgu>/Ciroz<tm1b(EUCOMM)Hmgu> PMID:39753129
- Bicc1 (BicC family RNA binding protein 1): Bicc1<tm1Bdc>/Bicc1<tm1Bdc> PMID:19666828
- Tgif1 (TGFB-induced factor homeobox 1): Tgif1<tm1Pah>/Tgif1<tm1Pah> PMID:16705179
- Pierce1 (piercer of microtubule wall 1): Pierce1<tm2b(EUCOMM)Wtsi>/Pierce1<tm2b(EUCOMM)Wtsi> PMID:34715025
- Invs (inversin): Invs<inv>/Invs<inv> PMID:9664638
- Enkur (enkurin, TRPC channel interacting protein): Enkur<tm1Hmf>/Enkur<tm1Hmf> PMID:29257953
- Anks6 (ankyrin repeat and sterile alpha motif domain containing 6): Anks6<tm1d(KOMP)Wtsi>/Anks6<tm1d(KOMP)Wtsi> PMID:32886109
- Pkd2 (polycystin 2, transient receptor potential cation channel): Pkd2<tm1Dwo>/Pkd2<tm1Dwo> PMID:12062060
